Organism: Homo sapiens
Source: Harmonizome dataset NURSA Protein-Protein Interactions
Set type: interacting protein
Association: protein-protein associations by co-occurrence of proteins in complexes recovered using IP-MS
Measurement: protein complex by immuno-precipitation followed by mass spectrometry

Genes (4):
PFKM KIF20A SNRPB TNPO1

Set: PFKL
phosphofructokinase, liver. This gene encodes the liver (L) subunit of an enzyme that catalyzes the conversion of D-fructose 6-phosphate to D-fructose 1,6-bisphosphate, which is a key step in glucose metabolism (glycolysis). This enzyme is a tetramer that may be composed of different subunits encoded by distinct genes in different tissues. Alternative splicing results in multiple transcript variants. [provided by RefSeq, Mar 2014] (NCBI Entrez Gene Database, 5211)
Link: http://www.ncbi.nlm.nih.gov/gene/5211
